homotypic cell-cell adhesion
Danio rerio, ZFIN single-gene phenotypes, by affected structure or process

The attachment of a cell to a second cell of the identical type via adhesion molecules.

Identifier: GO:0034109
Parent terms: is a cell-cell adhesion
Child terms with annotated genes: cardioblast cell midline fusion (4); platelet aggregation (6)
Aspect: biological process

Genes whose perturbation gives this phenotype (1):
- cdh1 (cadherin 1, type 1, E-cadherin (epithelial)): (arrested) WT + MO3-cdh1 ZDB-PUB-080331-2

Further genes annotated to more specific terms (10):
bambia, cemip2, dcbld2, esama, f8, itga2b, lrrc32, meis2b, pdgfra, snai1b
